Transcription factor: ZBTB2 (zinc finger and BTB domain containing 2)
Species: Homo sapiens
Database: ChEA3, ARCHS4 co-expression library
Content: the 300 genes whose expression follows the factor's most closely across public RNA-seq samples

Co-expressed genes (300):
NAA50, SIAH1P1, HNRNPF, P2RY10, STRAP, DDX21, NRAS, MSN, IKZF5, PPP1R15B, DDX20, DHX9, RASSF5, NUP153, TPT1, EEF1A1, MCMBP, PCBP1, PIM1, ISY1-RAB43, LCP1, XKRYP3, DERL1, G3BP1, ETS1,
AMD1, HASPIN, RCC2, SRSF2, ILF2, SYNCRIP, CYTH1, CYTIP, DHX15, PPTC7, WAPL, ZNF217, EIF5, RAB35, PPP4R3A, ATP6V0A1, CDCA5, CD247, CDC25A, KTI12, PTBP3, PIM2, CD3E, NPM1, URB2,
MAPT, CD48, RNF4, NIPA2, NSUN2, MCF2L, ELF4, GPR174, IL2RG, PLEKHF2, PCNA, CSK, ITK, PABPC1, FCMR, NDRG4, PSME3, CPSF7, HNRNPC, RCC1, MYB, STIP1, ETF1, ATXN1L, TRBV6-4,
NFASC, SLC38A1, SIRT1, S1PR1, MGAT2, CPE, PTGES3, PPRC1, IKZF1, CCT5, SUZ12, CCT4, JADE2, GNAO1, SRSF1, P2RY8, HSPA8, LPCAT1, MARS2, TARS1, SEZ6L2, SMCR8, CDR2, CD28, SZRD1,
TATDN2, TPM3, ATP9A, ELF1, UBA2, CD2, RRS1, APLP1, EIF3D, HNRNPK, ARHGEF9, MCF2L2, WIPF1, MTHFD2, DDX39A, GNA13, NOLC1, GIMAP1-GIMAP5, RILPL1, TFAM, ABITRAM, MEX3C, SMG8, PNMA2, ASB7,
NOB1, B2M, RAD21, TCP1, SERTAD3, USP7, LBR, CXCR4, LMNB1, MAPRE1, PI4K2B, TRBC1, TMPO, HSPD1, IPO4, PTDSS1, RUNDC3A, MAGI2, BZW1, CSE1L, KIF1B, NUP50, PIP4P1, EPB41L1, E2F3,
CCT8, PAK3, STK26, CCT3, STXBP1, RPS2P5, DPP6, MCL1, RAB6B, PRRT2, RASSF3, IFNGR1, KDM2A, CD6, MYBL2, WDR1, ACTR2, NMNAT2, MAPRE3, ZBTB9, HEATR1, CLIP3, TMEM123, USP10, ORAI1,
PHF23, SNRK, CAPRIN1, CAMK2B, USP1, MLLT10P2, CLP1, MAP2, AFTPH, PRXL2A, STARD7, RBM38, PRPF40A, MAPK8IP2, GATAD2A, AKIRIN1, HNRNPL, SRCIN1, ZNF367, TSN, KCNB1, TRAC, EIF2AK3, KIF5C, GRK6,
PTPRC, NUDT21, DESI2, NUS1, MTA2, GSPT1, TMEM185B, MBNL1, APH1A, B3GAT1, SEPTIN3, SPIRE2, SLBP, EEF1G, RELB, TAP2, MCM6, EMB, PHLDB1, ZKSCAN1, DDX3X, EIF4B, CSDE1, ADAMTSL3, IL7R,
LPXN, STAT1, CTNND2, DSCC1, SF1, PALM, DNM1, LEPROTL1, CDC6, ACTR3, SAE1, RUFY3, KIF5A, FAM131A, TACC3, LRRC59, FRRS1L, RBM12, PPP1R8, NRBF2, ARHGAP11A, XRN2, ARHGEF4, ARPIN, NCAM1,
NDRG2, XPO1, ANAPC1, MAPK8IP1, PAK2, SMARCD2, RRP1B, KIF1A, SYT11, SYP, SERBP1, USP39, CMTM6, HSP90AB1, SNAP91, UNC80, CHMP7, GIMAP6, BEX1, MASTL, PIK3CD, SRSF7, CCT6A, CACNA1A, SVOP,
TMEM59L, DCPH1, CEP126, MEGF8, PLAGL2, NCOA5, MTFR2, TNFAIP3, NOP2, CD53, BRSK2, HNRNPAB, ARNT2, RBM27, ZNF281, ANK2, SLC7A14, EIF4G2, HMGN4, TTC3, SSRP1, CENPO, BTN3A1, TMEM131L, SYT7
